Organism: Homo sapiens
Source: Human Phenotype Ontology gene annotations

Genes with this phenotype in their diseases (8):
- BCL10 (BCL10 immune signaling adaptor): Testicular Germ Cell Tumor (OMIM:273300)
- CDKN2A (cyclin dependent kinase inhibitor 2A): Li-Fraumeni syndrome (ORPHA:524, very rare)
- CHEK2 (checkpoint kinase 2): Li-Fraumeni syndrome (ORPHA:524, very rare)
- FGFR3 (fibroblast growth factor receptor 3): Testicular Germ Cell Tumor (OMIM:273300)
- KIT (KIT proto-oncogene, receptor tyrosine kinase): Testicular Germ Cell Tumor (OMIM:273300)
- MDM2 (MDM2 proto-oncogene): Li-Fraumeni syndrome (ORPHA:524, very rare)
- STK11 (serine/threonine kinase 11): Testicular Germ Cell Tumor (OMIM:273300)
- TP53 (tumor protein p53): Li-Fraumeni syndrome (OMIM:151623); Li-Fraumeni syndrome (ORPHA:524, very rare)

Phenotype: Choriocarcinoma
A malignant, trophoblastic and aggressive cancer, usually of the placenta. It is characterized by early hematogenous spread to the lungs and belongs to the far end of the spectrum of gestational trophoblastic disease (GTD), a subset of germ cell tumors.
Identifier: HP:0100768
Parent terms: is a Trophoblastic tumor; is a Abnormal placenta morphology
